# Non-genomic actions of 125 dihydroxyvitamin D3

Organism: Homo sapiens
Source: miEAA, miRPathDB WikiPathways mature

microRNAs (36):
- hsa-let-7a-5p
- hsa-miR-1-3p
- hsa-miR-124-3p
- hsa-miR-125a-5p
- hsa-miR-125b-5p
- hsa-miR-1268a
- hsa-miR-1268b
- hsa-miR-139-5p
- hsa-miR-143-3p
- hsa-miR-145-5p
- hsa-miR-146a-5p
- hsa-miR-146b-5p
- hsa-miR-155-5p
- hsa-miR-181a-5p
- hsa-miR-181b-2-3p
- hsa-miR-199a-5p
- hsa-miR-200b-3p
- hsa-miR-200c-3p
- hsa-miR-203a-3p
- hsa-miR-216b-5p
- hsa-miR-223-3p
- hsa-miR-27a-3p
- hsa-miR-429
- hsa-miR-4480
- hsa-miR-451a
- hsa-miR-4703-3p
- hsa-miR-543
- hsa-miR-550a-3p
- hsa-miR-584-3p
- hsa-miR-585-3p
- hsa-miR-654-3p
- hsa-miR-668-3p
- hsa-miR-6759-3p
- hsa-miR-6859-3p
- hsa-miR-892b
- hsa-miR-9-3p
